# actin filament severing activity

Organism: Candidozyma auris
Source: Gene Ontology annotations
Aspect: molecular function
Evidence codes: IEA electronic annotation

Binding to an actin subunit and promoting its dissociation from an actin filament by a local change in actin subunit conformation and orientation, and severing of filaments.

Genes annotated directly (1):
- B9J08_001311: enables, IEA

Identifier: GO:0003789
Synonyms: actin depolymerizing activity
Parent terms: is a protein-containing complex destabilizing activity
